Plasmodium falciparum 7G8: curated Gene Ontology annotations
Source: UniProt-GOA
Evidence codes: EXP inferred from experiment; ISS sequence or structural similarity

extracellular region (cellular component, GO:0005576)
- MSP9 (Merozoite surface protein 9): located in, EXP PMID:3309058

plasma membrane (cellular component, GO:0005886)
- MSP2 (Merozoite surface protein 2): located in, ISS
- MSP9: located in, EXP PMID:3309058
